Organism: Saccharomyces cerevisiae S288C
Source: Saccharomyces Genome Database phenotype annotations

Genes whose perturbation gives this phenotype (280):
- AAT2: null, systematic mutation set PMID:17942904
- ADE12: null, heterozygous diploid, systematic mutation set PMID:20660648
- AHC2: null, systematic mutation set PMID:20660648
- AKR1: null, heterozygous diploid, systematic mutation set PMID:20660648
- API2: null, systematic mutation set PMID:20660648
- ARC18: null, systematic mutation set PMID:20660648
- ARD1: null, systematic mutation set PMID:17942904; null, systematic mutation set PMID:20660648
- ARO3: null, heterozygous diploid, systematic mutation set PMID:20660648
- ARP1: null, systematic mutation set PMID:20660648
- ARP6: null, systematic mutation set PMID:20660648
- ARR1: null, classical genetics PMID:9234670; null, classical genetics, similar results in S288C background; MIC 0.2 mM PMID:14978214; null, heterozygous diploid, systematic mutation set PMID:20660648; 1 more
- ARR3: null, heterozygous diploid, systematic mutation set PMID:20660648; null, systematic mutation set PMID:20660648
- ASF1: null, systematic mutation set PMID:20660648
- ATP11: null, systematic mutation set PMID:17942904
- ATP23: null, systematic mutation set PMID:17942904
- BCK2: null, systematic mutation set PMID:20660648
- BEM1: null, systematic mutation set PMID:20660648
- BEM4: null, systematic mutation set PMID:20660648
- BIM1: null, systematic mutation set PMID:20660648
- BMH1 (14-3-3 family protein BMH1): null, systematic mutation set PMID:20660648
- BNI1: null, systematic mutation set PMID:20660648
- BRE1: null, systematic mutation set PMID:20660648
- BRE2: null, systematic mutation set PMID:20660648
- BRO1: null, systematic mutation set PMID:17942904; null, systematic mutation set PMID:20660648
- BUD27: null, systematic mutation set PMID:20660648
- BUD31: null, systematic mutation set PMID:20660648
- BUL1: null, systematic mutation set PMID:17942904; null, systematic mutation set PMID:20660648
- CCS1: null, systematic mutation set PMID:20660648
- CCT4: null, heterozygous diploid, systematic mutation set PMID:20660648
- CCT5: null, heterozygous diploid, systematic mutation set PMID:20660648
- CCT7: null, heterozygous diploid, systematic mutation set PMID:20660648
- CDC19: null, heterozygous diploid, systematic mutation set PMID:20660648
- CDC26: null, systematic mutation set PMID:20660648
- CHL1: null, systematic mutation set PMID:20660648
- CHS1: null, systematic mutation set PMID:20660648
- CIN1: null, systematic mutation set PMID:20660648
- CIN2: null, systematic mutation set PMID:20660648
- CIN8: null, systematic mutation set PMID:20660648
- CLA4: null, systematic mutation set PMID:20660648
- CLB2: null, systematic mutation set PMID:20660648
- CLB5: null, systematic mutation set PMID:20660648
- CNA1: null, heterozygous diploid, systematic mutation set PMID:20660648
- COG1: null, systematic mutation set PMID:17942904
- COQ2: null, systematic mutation set PMID:17942904
- COQ6: null, systematic mutation set PMID:17942904
- COX17: null, heterozygous diploid, systematic mutation set PMID:20660648
- CSF1: null, systematic mutation set PMID:17942904; null, systematic mutation set PMID:20660648
- CTF4: null, systematic mutation set PMID:20660648
- CTF8: null, systematic mutation set PMID:20660648
- CWH43: null, systematic mutation set PMID:20660648
- CYC8: null, heterozygous diploid, systematic mutation set PMID:20660648
- CYS3: null, systematic mutation set PMID:20660648
- DCC1: null, systematic mutation set PMID:20660648
- DEG1: null, systematic mutation set PMID:20660648
- DIA2: null, systematic mutation set PMID:20660648
- DOA4: null, systematic mutation set PMID:17942904
- DUN1: null, systematic mutation set PMID:20660648
- ELO3: null, systematic mutation set PMID:20660648
- END3: null, systematic mutation set PMID:20660648
- ENT3: null, systematic mutation set PMID:20660648
- ERG11: null, systematic mutation set PMID:20660648
- ERG2: null, systematic mutation set PMID:17942904; null, systematic mutation set PMID:20660648
- ERG24: null, systematic mutation set PMID:20660648
- ERG3: null, systematic mutation set PMID:17942904; null, systematic mutation set PMID:20660648
- ERG6: null, systematic mutation set PMID:20660648
- ERG8: repressible, classical genetics PMID:22129753
- ETP1: null, classical genetics, increase in sensitivity to As(III) at high concentrations PMID:35323907
- FEN2: null, systematic mutation set PMID:20660648
- FMC1: null, systematic mutation set PMID:17942904
- GET2: null, systematic mutation set PMID:20660648
- GIM3: null, systematic mutation set PMID:20660648
- GIM4: null, systematic mutation set PMID:20660648
- GIM5: null, systematic mutation set PMID:20660648
- GLO3: null, systematic mutation set PMID:17942904
- GPB1 (Gpb1p): null, systematic mutation set PMID:20660648
- GPB2: null, systematic mutation set PMID:20660648
- GRX5: null, systematic mutation set PMID:17942904
- GSP1 (Ran GTPase GSP1): null, heterozygous diploid, systematic mutation set PMID:20660648; null, systematic mutation set PMID:20660648
- GUP1: null, systematic mutation set PMID:17942904; null, systematic mutation set PMID:20660648
- HCM1: null, systematic mutation set PMID:20660648
- HDA1: null, systematic mutation set PMID:20660648
- HDA2: null, systematic mutation set PMID:20660648
- HDA3: null, systematic mutation set PMID:20660648
- HEM14: null, systematic mutation set PMID:17942904; null, systematic mutation set PMID:20660648
- HOG1: null, systematic mutation set PMID:20660648; reduction of function, classical genetics PMID:31772124
- HOI1: null, heterozygous diploid, systematic mutation set PMID:20660648
- HTD2: null, systematic mutation set PMID:20660648
- HTZ1: null, systematic mutation set PMID:20660648
- ILM1: null, systematic mutation set PMID:20660648
- IMP1 (endopeptidase catalytic subunit IMP1): null, systematic mutation set PMID:17942904
- IRA1: null, systematic mutation set PMID:20660648
- IRA2: null, systematic mutation set PMID:20660648
- ISW2: null, systematic mutation set PMID:20660648
- ITR1: null, systematic mutation set PMID:20660648
- JNM1: null, systematic mutation set PMID:20660648
- KAP123: null, systematic mutation set PMID:20660648
- KTR2: null, systematic mutation set PMID:20660648
- LCB1: null, heterozygous diploid, systematic mutation set PMID:20660648
- LDB18: null, systematic mutation set PMID:20660648
- LGE1 (Lge1p): null, systematic mutation set PMID:20660648
- LST4: null, systematic mutation set PMID:20660648
- LST7: null, systematic mutation set PMID:20660648
- LTE1: null, systematic mutation set PMID:20660648
- MAK10: null, systematic mutation set PMID:20660648
- MCK1: null, systematic mutation set PMID:20660648
- MDM20: null, systematic mutation set PMID:20660648
- MMS1: null, systematic mutation set PMID:20660648
- MMS22: null, systematic mutation set PMID:20660648
- MNE1: null, systematic mutation set PMID:17942904
- MNN11: null, systematic mutation set PMID:20660648
- MON2: null, systematic mutation set PMID:20660648
- MRE11: null, systematic mutation set PMID:20660648
- MRPS16: null, systematic mutation set PMID:17942904
- MSN5: null, systematic mutation set PMID:17942904
- MTM1: null, systematic mutation set PMID:17942904
- NAT1: null, systematic mutation set PMID:20660648
- NCL1: null, systematic mutation set PMID:20660648
- NIP100: null, systematic mutation set PMID:17942904
- NPL6: null, heterozygous diploid, systematic mutation set PMID:20660648
- NTH1: null, systematic mutation set PMID:20660648
- NUM1: null, systematic mutation set PMID:17942904; null, systematic mutation set PMID:20660648
- NUP145: null, heterozygous diploid, systematic mutation set PMID:20660648
- OCA1 (putative tyrosine protein phosphatase OCA1): null, systematic mutation set PMID:20660648
- OCH1: null, systematic mutation set PMID:20660648
- OPI1: null, systematic mutation set PMID:20660648
- OPI3: null, systematic mutation set PMID:20660648
- OPI9: null, systematic mutation set PMID:20660648
- PAC10: null, systematic mutation set PMID:20660648
- PAC11: null, systematic mutation set PMID:20660648
- PAC2: null, heterozygous diploid, systematic mutation set PMID:20660648
- PAH1: null, systematic mutation set PMID:20660648
- PAN2: null, systematic mutation set PMID:20660648
- PBS2: null, systematic mutation set PMID:20660648
- PCF11: null, heterozygous diploid, systematic mutation set PMID:20660648
- PDE2: null, systematic mutation set PMID:17942904; null, systematic mutation set PMID:20660648
- PEP12: null, systematic mutation set PMID:17942904
- PEP3: null, systematic mutation set PMID:17942904; null, systematic mutation set PMID:20660648
- PEP5: null, systematic mutation set PMID:20660648
- PEP7: null, systematic mutation set PMID:17942904
- PET20: null, heterozygous diploid, systematic mutation set PMID:20660648
- PEX1: null, systematic mutation set PMID:20660648
- PEX10 (ubiquitin-protein ligase peroxin 10): null, systematic mutation set PMID:20660648
- PEX13: null, systematic mutation set PMID:20660648
- PEX14 (Pex14p): null, systematic mutation set PMID:20660648
- PEX15 (Pex15p): null, systematic mutation set PMID:20660648
- PEX17: null, systematic mutation set PMID:20660648
- PEX19: null, systematic mutation set PMID:20660648
- PEX2: null, systematic mutation set PMID:20660648
- PEX22 (ubiquitin-protein transferase activating protein PEX22): null, systematic mutation set PMID:20660648
- PEX3: null, systematic mutation set PMID:20660648
- PEX4: null, systematic mutation set PMID:20660648
- PEX5: null, systematic mutation set PMID:20660648
- PEX6: null, systematic mutation set PMID:20660648
- PEX8: null, systematic mutation set PMID:20660648
- PFD1: null, systematic mutation set PMID:20660648
- PGD1: null, systematic mutation set PMID:17942904
- PHO2: null, systematic mutation set PMID:17942904
- PHO23: null, systematic mutation set PMID:20660648
- PHO4: null, systematic mutation set PMID:17942904
- PHO80 (Pho80p): null, systematic mutation set PMID:17942904
- PHO86: null, systematic mutation set PMID:17942904
- PIN4: null, systematic mutation set PMID:20660648
- PMP3: null, systematic mutation set PMID:17942904
- PMR1 (Ca(2+)/Mn(2+)-transporting P-type ATPase PMR1): null, systematic mutation set PMID:17942904
- POL32: null, systematic mutation set PMID:20660648
- PPT1: null, systematic mutation set PMID:20660648
- PPZ1 (salt homeostasis regulator): null, systematic mutation set PMID:20660648
- PRO1 (glutamate 5-kinase): null, heterozygous diploid, systematic mutation set PMID:20660648
- PSY2: null, systematic mutation set PMID:20660648
- RAD18: null, systematic mutation set PMID:20660648
- RAD27: null, systematic mutation set PMID:20660648
- RAD50: null, systematic mutation set PMID:20660648
- RAD51: null, systematic mutation set PMID:20660648
- RAD52: null, systematic mutation set PMID:20660648
- RAD54: null, systematic mutation set PMID:20660648
- RAD57 (putative DNA-dependent ATPase RAD57): null, systematic mutation set PMID:20660648
- RAD6: null, systematic mutation set PMID:20660648
- RBL2: null, heterozygous diploid, systematic mutation set PMID:20660648; null, systematic mutation set PMID:20660648
- REF2: null, systematic mutation set PMID:17942904; null, systematic mutation set PMID:20660648
- RGL1: null, systematic mutation set PMID:20660648
- RKI1: repressible, classical genetics PMID:22129753
- RML2: null, systematic mutation set PMID:17942904
- RNA14: null, heterozygous diploid, systematic mutation set PMID:20660648
- ROM2: null, systematic mutation set PMID:20660648
- RPD3: null, systematic mutation set PMID:20660648
- RPN4: null, systematic mutation set PMID:20660648
- RRD1: null, systematic mutation set PMID:20660648
- RRF1: null, systematic mutation set PMID:20660648
- RTC1: null, systematic mutation set PMID:20660648
- RTT101 (cullin RTT101): null, systematic mutation set PMID:20660648
- RTT107: null, systematic mutation set PMID:20660648
- RTT109: null, systematic mutation set PMID:20660648
- RVS161: null, systematic mutation set PMID:17942904
- RVS167: null, systematic mutation set PMID:17942904
- RXT2: null, heterozygous diploid, systematic mutation set PMID:20660648; null, systematic mutation set PMID:20660648
- SAP155: null, systematic mutation set PMID:20660648
- SAP30 (Sap30p): null, systematic mutation set PMID:20660648
- SDC1: null, systematic mutation set PMID:20660648
- SDS3: null, systematic mutation set PMID:20660648
- SEA4: null, systematic mutation set PMID:20660648
- SEC13: null, heterozygous diploid, systematic mutation set PMID:20660648
- SEC66: null, systematic mutation set PMID:20660648
- SGF29: null, systematic mutation set PMID:20660648
- SGO1: null, systematic mutation set PMID:20660648
- SIC1: null, systematic mutation set PMID:20660648
- SIN3 (transcriptional regulator SIN3): null, systematic mutation set PMID:20660648
- SIN4: null, systematic mutation set PMID:20660648
- SKN7: null, systematic mutation set PMID:20660648
- SLA1: null, systematic mutation set PMID:17942904
- SLM5 (asparagine--tRNA ligase SLM5): null, systematic mutation set PMID:17942904
- SLX5: null, systematic mutation set PMID:20660648
- SLX8: null, systematic mutation set PMID:20660648
- SMI1: null, systematic mutation set PMID:17942904
- SNF1: null, systematic mutation set PMID:17942904
- SNF4: null, systematic mutation set PMID:17942904
- SNF6: null, systematic mutation set PMID:17942904
- SNF7: null, systematic mutation set PMID:17942904
- SNF8: null, systematic mutation set PMID:20660648
- SOD1: null, systematic mutation set PMID:20660648
- SOD2 (superoxide dismutase SOD2): null, systematic mutation set PMID:17942904
- SOH1: null, systematic mutation set PMID:20660648
- SPC97: null, heterozygous diploid, systematic mutation set PMID:20660648
- SPS2: null, systematic mutation set PMID:17942904
- SPT16: null, heterozygous diploid, systematic mutation set PMID:20660648
- SRB8: null, systematic mutation set PMID:17942904
- SRV2: null, systematic mutation set PMID:20660648
- SSD1: null, systematic mutation set PMID:17942904; null, systematic mutation set PMID:20660648
- SSE1: null, systematic mutation set PMID:20660648
- SSK1: null, systematic mutation set PMID:20660648
- SSK2: null, systematic mutation set PMID:20660648
- SSN3: null, systematic mutation set PMID:17942904
- STP1: null, systematic mutation set PMID:20660648
- STP22: null, systematic mutation set PMID:20660648
- SWD1: null, systematic mutation set PMID:20660648
- SWD3: null, systematic mutation set PMID:20660648
- SWI3: null, systematic mutation set PMID:17942904
- SWI6: null, systematic mutation set PMID:17942904
- SWR1: null, heterozygous diploid, systematic mutation set PMID:20660648
- TCP1: null, heterozygous diploid, systematic mutation set PMID:20660648
- THR1 (homoserine kinase): null, systematic mutation set PMID:17942904
- TMC1: null, classical genetics PMID:27226598
- TSA1: null, systematic mutation set PMID:20660648
- TUB3: null, heterozygous diploid, systematic mutation set PMID:20660648; null, systematic mutation set PMID:20660648
- TUB4: null, heterozygous diploid, systematic mutation set PMID:20660648
- TUP1: null, heterozygous diploid, systematic mutation set PMID:20660648
- UBC4: null, classical genetics PMID:27226598
- UBP2: null, systematic mutation set PMID:20660648
- UME1: null, systematic mutation set PMID:20660648
- URE2: null, systematic mutation set PMID:20660648
- VAC7: null, systematic mutation set PMID:20660648
- VAN1: null, systematic mutation set PMID:20660648
- VID22: null, systematic mutation set PMID:20660648
- VMA1: null, systematic mutation set PMID:17942904
- VMA10 (H(+)-transporting V1 sector ATPase subunit G): null, systematic mutation set PMID:17942904
- VMA11: null, systematic mutation set PMID:17942904
- VMA13: null, systematic mutation set PMID:17942904
- VMA16 (H(+)-transporting V0 sector ATPase subunit c''): null, systematic mutation set PMID:17942904
- VMA2: null, systematic mutation set PMID:17942904
- VMA21: null, systematic mutation set PMID:17942904
- VMA3: null, systematic mutation set PMID:17942904
- VMA4 (H(+)-transporting V1 sector ATPase subunit E): null, systematic mutation set PMID:17942904
- VMA8: null, systematic mutation set PMID:17942904
- VPH2 (Vph2p): null, systematic mutation set PMID:17942904
- VPS16: null, systematic mutation set PMID:17942904
- VPS20: null, systematic mutation set PMID:20660648
- VPS25: null, systematic mutation set PMID:17942904; null, systematic mutation set PMID:20660648
- VPS27: null, systematic mutation set PMID:20660648
- VPS3 (CORVET complex subunit VPS3): null, systematic mutation set PMID:17942904
- VPS33: null, systematic mutation set PMID:17942904; null, systematic mutation set PMID:20660648
- VPS36: null, systematic mutation set PMID:20660648
- VPS61: null, systematic mutation set PMID:17942904; null, systematic mutation set PMID:20660648
- XRS2 (Xrs2p): null, systematic mutation set PMID:20660648
- YAP1: null, classical genetics, similar results in S288C background; MIC 0.75 mM PMID:14978214; null, systematic mutation set PMID:20660648
- YCF1: null, systematic mutation set PMID:20660648
- YDJ1: null, systematic mutation set PMID:17942904
- YJL009W: null, heterozygous diploid, systematic mutation set PMID:20660648
- YJL120W: null, systematic mutation set PMID:20660648
- YKE2: null, systematic mutation set PMID:20660648
- YKL097C: null, systematic mutation set PMID:20660648
- YPT1: repressible, classical genetics PMID:22129753

Phenotype: resistance to chemicals: decreased (sodium arsenite)
Parent terms: is a resistance to chemicals: decreased
